Organism: Xenopus tropicalis
Source: Alliance of Genome Resources disease annotations
Evidence codes: IEA electronic annotation

Associated genes (26):
- ahcy (adenosylhomocysteinase): implicated via orthology, IEA based on Ahcy (Rno), SAH1 (Sce)
- apoe (apolipoprotein E): marker via orthology, IEA based on Apoe (Rno)
- atp1a1 (ATPase Na+/K+ transporting subunit alpha 1): marker via orthology, IEA based on Atp1a1 (Rno)
- atp1a2 (ATPase, Na+/K+ transporting, alpha 2 polypeptide): marker via orthology, IEA based on Atp1a2 (Rno)
- bche (butyrylcholinesterase): implicated via orthology, IEA based on Bche (Rno)
- cbs (cystathionine-beta-synthase): implicated via orthology, IEA based on CBS (Hsa); IEA based on Cbs (Mmu) | marker via orthology, IEA based on Cbs (Rno)
- dyrk1a (dual specificity tyrosine-(Y)-phosphorylation regulated kinase 1A): marker via orthology, IEA based on Dyrk1a (Rno)
- ece1 (endothelin converting enzyme 1): implicated via orthology, IEA based on Ece1 (Rno)
- ednra (endothelin receptor type A): marker via orthology, IEA based on Ednra (Rno)
- f10 (coagulation factor 10): implicated via orthology, IEA based on F10 (Rno)
- f12 (coagulation factor 12 (Hageman factor)): implicated via orthology, IEA based on F12 (Rno)
- f2 (coagulation factor II, thrombin): implicated via orthology, IEA based on F2 (Rno)
- f8 (coagulation factor 8): implicated via orthology, IEA based on F8 (Rno)
- g6pd (glucose-6-phosphate dehydrogenase): marker via orthology, IEA based on G6pd (Rno)
- gpx1 (glutathione peroxidase 1): marker via orthology, IEA based on Gpx1 (Rno)
- gria1 (glutamate receptor, ionotropic, AMPA 1): implicated via orthology, IEA based on Gria1 (Rno)
- grin2a (glutamate receptor, ionotropic, N-methyl D-aspartate 2A): implicated via orthology, IEA based on Grin2a (Rno)
- grin2b (glutamate receptor, ionotropic, N-methyl D-aspartate 2B): implicated via orthology, IEA based on Grin2b (Rno)
- LOC100494295 (cholinesterase): implicated via orthology, IEA based on Bche (Rno)
- LOC100494743 (intercellular adhesion molecule 5): marker via orthology, IEA based on Icam1 (Rno)
- LOC100494903 (intercellular adhesion molecule 5): marker via orthology, IEA based on Icam1 (Rno)
- LOC108644500 (intercellular adhesion molecule 3): marker via orthology, IEA based on Icam1 (Rno)
- mthfr (methylenetetrahydrofolate reductase (NAD(P)H)): implicated via orthology, IEA based on MTHFR (Hsa)
- mtr (5-methyltetrahydrofolate-homocysteine methyltransferase): implicated via orthology, IEA based on MTR (Hsa)
- ngf (nerve growth factor): marker via orthology, IEA based on Ngf (Rno)
- sod2 (superoxide dismutase 2): marker via orthology, IEA based on Sod2 (Rno)

Further genes annotated to more specific terms (8):
mtrr mmachc cth lmbrd1 thap11 hcfc1 mmadhc prdx1

Disease: hyperhomocysteinemia
An amino acid metabolic disorder that involves an abnormally large level of homocysteine in the blood.
Identifier: DOID:9279
Synonyms: homocysteinemia; homocysteine, total plasma, elevated; hyperhomocysteinaemia; hyperhomocysteinemias
Parent terms: is a Vitamin B Deficiency; is a Malabsorption Syndromes; is a amino acid metabolic disorder
Child terms with annotated genes: cystathioninuria (1); homocystinuria (11)
